# 19408105-Table4

Organism: Mus musculus
Source: Enrichr library GeneSigDB
Set type: gene signatures transcribed from tables of published papers
Resource: https://pubmed.ncbi.nlm.nih.gov/22110038/

Genes (51):
RP23-136C22.3, Cp, Atox1, Ltbr, Lmna, H2ax, Rnase1, RP23-103D7.2, Ephx1, Mcrip1, Cpt1a, Ctsl, Gch1, Cldn3, Ctsa, Actn4, Litaf, Cfl1, Slc3a2, Hmces, Angptl4, Tspan33, Nfe2l3, Slpi, Tax1bp3,
Acox1, Spint1, Elf3, Gpi1, Bcl2l1, Rela, Lbp, Lsr, Ech1, Psmc3, Lgalsl, Psmc1, Ppp2r1a, Psma7, Pik3r1, Eci2, Igfbp5, Mapkapk2, Prkcsh, Arsa, Shisa5, Paxbp1, Stard3, Htatip2, Itgb4,
Cd14

Study: PMID:19408105
